# mitochondrial respiratory chain complex II assembly

Organism: Bos taurus
Source: Gene Ontology annotations
Aspect: biological process
Evidence codes: IBA biological aspect of ancestor; IEA electronic annotation; ISS sequence or structural similarity

The aggregation, arrangement and bonding together of a set of components to form respiratory chain complex II, in the mitochondrial inner membrane.

Genes annotated directly (3):
- SDHAF2 (succinate dehydrogenase complex assembly factor 2): involved in, IBA
- SDHAF3 (succinate dehydrogenase complex assembly factor 3): involved in, IEA; IBA
- SDHAF1 (succinate dehydrogenase complex assembly factor 1): involved in, IEA; ISS; IBA

Identifier: GO:0034553
Parent terms: is a mitochondrial respiratory chain complex assembly; is a respiratory chain complex II assembly
